bone mineralization
Homo sapiens, miEAA, miRPathDB GO Biological process mature

microRNAs (8):
hsa-miR-125b-1-3p, hsa-miR-146a-5p, hsa-miR-199a-5p, hsa-miR-22-3p, hsa-miR-381-3p, hsa-miR-451a, hsa-miR-4799-5p, hsa-miR-574-3p
